Factor: ZNF571 (zinc finger protein 571)
Organism: Homo sapiens
Source: ChIP-Atlas target genes
Method: ChIP-seq peaks within 1 kb of the transcription start site, averaged over public experiments; at most 1,000 genes are listed

Genes ranked by mean peak score (99):
CASC3, STAT6, CYP4F11, TEX19, COL6A1, ARSA, WASF2, GPR137, NDUFA2, IK, RAB7B, RASD2, ECE1, ZNF571, ZNF540, POLR2J3, ACTN2, ASGR2, ZNF71, ERRFI1, CHRNA7, ZNF565, ZNF146, ZNF383, ZNF773,
TMEM98, WSCD1, FOXK1, UBE2QL1, ZNF566, ADGRG1, CATSPERG, ZNF233, CPN2, SPRING1, RNFT2, CCDC187, BAIAP2, USP17L5, USP17L30, USP17L29, USP17L28, USP17L27, USP17L26, USP17L25, USP17L24, GDF5, FGD3, SOX8, LMF1,
PTPRU, DPF1, PCSK1N, ZCCHC24, BRD7, BTN3A3, RABGAP1L, ZNF790, ZNF471, FOXS1, SMAP2, VWA7, TXLNB, DHDDS, COL6A2, PRRT4, CASP7, ZNF527, ZNF829, ZNF568, ZNF850, GAGE2C, GAGE2B, GAGE2A, SPACA6,
PLPPR2, OCA2, SELL, MICOS13, HSD11B1L, CD300A, ZNF260, VANGL1, CIC, PLK5, BTN2A2, MC5R, USP49, SPEF2, CADM4, OPN4, ZNF420, TMEM114, COQ8B, CEP192, ZNF345, DICER1, TBXA2R, ESPNL
